Single cell expression cluster 46: Skeletal myocytes - Muscle structure & formation
Homo sapiens, Human Protein Atlas

Genes (184):
FASTKD1, ASB16, AHDC1, ARHGEF12, UCP3, HS6ST2, STYXL2, TGFB2, PFN2, MYL11, EFCAB7, TMEM52, TRIM72, RGS21, RNLS, KLHL30, ITIH4, PTGFR, ACYP2, ADPRHL1, GBP7, OR6C74, GGT7, APOBEC2, AMOTL1,
ENSG00000251569, EEF1A2, PLA2G4C, FGF5, MAP3K20, GDNF, KLHL40, HYAL4, MYF5, PDLIM3, PM20D2, DOK5, RAPSN, COL21A1, RNF115, FEM1A, TIGD1, PFKM, CDH15, IGFN1, ATG14, MYH3, SMPX, CAVIN4, CALML6,
CD99L2, DMD, CKM, PPP2R3A, NANOGNB, TNNI2, COL13A1, FOCAD, CORO6, TAF1, TRIM13, MYOG, CCDC191, MYH8, GPSM2, ETV4, DNAJC16, PCDHA7, BIN1, NEB, FAM13C, GLG1, COX6A2, LMOD3, TNNT3,
ANKRD1, PPP1R27, CDC37L1, USP6, KRTAP19-3, CECR2, FGF6, RMDN2, CAMK2D, HSPB3, CRYBB3, NFE2L1, GPC4, C4orf54, MYOM3, GREB1L, PPM1L, OR1A1, IL31RA, TNNC2, ZBED1, CHRND, PRKAA2, CAV3, STRIT1,
ASCL5, MAP4, TXLNB, CDH13, KIAA1217, TMEM182, CHRNG, ASB8, MYO18B, OR5B12, SLC8A3, MIOS, XIRP2, SLC25A45, TRIM63, FPGT-TNNI3K, SYNC, GANC, FAM240B, TRIM55, CASQ2, TP63, TMEM233, MB, WFIKKN1,
GADL1, BEST3, LMOD2, ABLIM2, ANKRD10, FGGY, SGCG, COL19A1, C13orf42, USP13, KLHL41, VHLL, PRPF40B, PAX7, ANKRD23, SLC25A4, MAGEC3, MBTPS2, SPPL2A, MYBPH, PRR32, EIF4E2, GBE1, IL25, CEP57L1,
BLCAP, GLYR1, CA3, C19orf47, RILPL1, UNC45B, MLIP, NUP210L, TNNC1, MSH4, CCDC63, TCAP, MYF6, RIF1, ARHGAP28, ZNF530, MUSK, EEF1AKMT1, OSBPL6, FREM2, FAM184B, TEP1, SMG1, PPME1, PRAMEF20,
SMCO2, OR1D2, SLC7A6, PIGM, AKAP6, PGPEP1L, EDA2R, CHRNA1, SRPK3
